# mRNA_SFPI1_19796622

Organism: Homo sapiens
Source: Harmonizome dataset ESCAPE Omics Signatures of Genes and Proteins for Stem Cells
Set type: PubMedID
Association: gene-PubMedID associations by PubMedID of publication reporting gene signature
Measurement: association by data aggregation

Positive association (1188):
SFMBT2 ACADL UAP1L1 HS3ST3B1 PRDX5 DYRK3 RSPH6A TRIM25 PARP12 HSPA1A PICALM TULP4 ARSB HSD17B11 GNAZ MBD2 MAB21L1 SLC38A3 THNSL2 GM2A SYT4 ERC2 PLSCR1 REEP5 SGCZ
LAMA5 PBLD YWHAG SMAD3 ASPA C1orf216 MRTFA MAN2B1 SYK PDE4B OPLAH SCUBE3 CIITA GMPR ARHGEF15 TMEM164 RAMP2 PPARGC1B PDYN NOL4 PGCKA1 SPAG9 ARHGEF9 TXNIP SLCO4C1
APP LDLRAP1 ROBO3 EFNA1 NXF2 DLX6 SPSB4 CILP SULT1A1 FMN1 CARD9 RASSF1 SIPA1L2 DENND1C GRID2 PTPRB FBP1 GNG10 RAB3IL1 TMEM181 C3orf18 SLC35D3 UNC5CL MMD PTCHD1
UBE2A SYT9 FSTL3 NAALAD2 HACD2 FADS2 DNAH8 SMAD6 IRF5 FAM161A RYR2 CPEB2 CHRNA4 NDUFB8 ZSWIM6 LCN2 CCDC43 ARIH2 LPAR6 ATP11B SLC25A43 C6orf15 LGALS12 COXFA4L3 EPHX3
GNAI2 PDE9A AKR1A1 C2CD2L ABCA13 VANGL1 ATOH1 SLC8B1 NPHS1 NRK USP2 USP25 CXCL14 TMEM53 LSMEM1 BAG3 GCM2 TRIM63 RARB AQP9 RGS10 TGFB1 HDC SLC43A2 CYP19A1
LRG1 CEBPD FKBP1B MAPKAPK2 DDHD2 PHC2 ASB4 SMARCA2 TSPEAR PECAM1 MUM1 TRIM43 ID1 SLC24A5 PYGL ALDH1A2 RNF7 TIPE3 PRSS50 DPF3 SNX20 NOD2 SDC4 ZDHHC2 PPP1R9B
KMT5C LILRB3 CELF2 AFF1 ARHGAP27 PPP1R9A POU5F1 RAB11FIP1 NXPE3 BCL3 LRTM2 SLC52A3 PLSCR2 CELF3 SLC25A23 SASH1 FHOD1 ZFP36L2 EVA1A LMX1A TRPV5 BSDC1 METTL24 ACP7 HLX
FOXO4 PDE2A C2orf80 RAB11FIP5 MYO18A PTPN6 EFHB HMGA2 EFCAB5 IL20RA GRAMD1A PROX1 LHX9 PTPRE ADGRL3 UHRF1 BHMT VSX2 LMO2 RIPK3 CLU MGAT4C ADAMTS16 CTSC ERF
NPAS2 DAPK1 PHLDA1 CRYGN ATG14 HSH2D DEDD ODAD4 ATOH7 ACOT12 RUMY1 GNG12 CPNE8 TCIRG1 ALDH3B1 ADRB3 PLCB3 OAS2 LRCOL1 PITX1 TAGLN2 MYH3 ITGA1 SCUBE2 WFDC9
GRK2 UBASH3B GATA3 NCF2 DUOXA1 ASB10 NAPRT BST2 EMC2 TUSC3 SMIM24 GPRC5C IL18 REEP1 AIM2 SH2B3 GRID2IP ST8SIA5 RGL2 DNASE2 DENND2B GNB2 TNFRSF25 CRYZ THBS3
RASL10A PIK3R5 MAPK8IP2 CYP7B1 C8orf58 ATP6V0B TTC39A PSMB8 NCOA3 RASSF3 RBM43 LINGO4 PLD1 LATS2 TAPBPL ITSN1 TAS1R2 FAM217B CCPG1 XIST RSPO3 ST6GALNAC2 PRSS46P DLC1 SLC35F5
FAM110D ZFAT EZR IL7 WDFY4 EPPK1 GBP6 ADCY10 ZDHHC20 VASP ATAT1 CCDC102A SLC9A9 DUSP6 TNNI2 ERAP1 CAMK4 KLHL2 EVA1C PTGER3 NOS1AP FAM110A MPPED2 IL15 TPH2
SLC26A1 IRF1 OPRL1 PNLIP SLC25A41 PYY ARL8A ABI3 PTGIR PTPN13 GNB4 SELENOV OCSTAMP PGLYRP1 HOXA4 CDC42EP3 SLC35D4 DYRK4 SH3D19 EXTL1 ZNF516 FAM53B GPSM3 CYP26A1 INPP1
PSME2 MAP2K6 RREB1 PDLIM2 GPAT3 LASP1 TEAD4 ADGRA2 RHPN2 GBP5 GAMT HOXC12 C1QA RGS5 MTAP PLET1 HID1 PTPN18 ARHGAP42 AKR1B10 C1QTNF1 EPB41L1 KALRN TRIM16 PHF12
BTN1A1 SOX18 KAT2B EEIG1 CALB2 MAML2 PPEF2 SLC25A21 FRZB MATK PLAC8 NEXMIF CBFA2T3 SLC8A1 IRAG1 LITAF CAVIN1 BAIAP2 SLC43A1 NFATC1 SOX7 HEG1 HAS2 ACP3 RETREG1
EIF2AK2 CD82 FLG2 CKMT2 RASGRF1 PRKCG CACNG6 SNTB2 APBB1IP RASSF2 RTP4 ALCAM ZBTB10 MOB3B CHST11 PDZK1IP1 ADAP2 MTCL3 CYGB ZNF780A CDX1 MMP9 FADS3 ELK3 HTRA4
CRCT1 TMEM231 CIC TMEM92 MYL2 EI24 MESP1 FGD5 TLNRD1 FFAR2 ERICH3 GJA1 TSPAN14 GSG1 ALDH1A3 ESRRA ETNK2 CKB FXYD7 KIF13B ZNF710 ZNF202 CYP2F1 UNC119 GDPD3
ADGRG5 MBOAT1 IGF2-AS DOCK2 ALOX5AP ARHGAP6 CD79B CSF3R ZC3H4 PGPEP1L SIPA1 IL11RA NAGS CFP RUSC1 ABCB11 TMEM86A NTAQ1 RABGAP1L ADGRE5 TTC9B KCNK12 RNF213 BIN2 GRIN1
KIAA1755 GJA4 LHFPL2 WASF2 MOGAT2 S100A14 SLIT2 PSMB10 DNHD1 LURAP1 PFKFB4 ENTPD1 MLKL PRSS16 DTX3L TMEM278 CCL2 KCNK6 MAPK4 TCHH TLR2 NEXN PDHX PYGB HIPK3
CMIP JARID2 RALB KRT9 CYRIB JAML VIM CASP7 ACKR4 TIPE2 EIF2S2 NPTXR PIAS1 GCA GPRC5A ABCG1 ANKRD22 RTN4RL1 RASSF5 ATP1A4 LRCH4 SLC38A5 THY1 NHSL3 TNFRSF13B
DMGDH SMS RTL5 ALDOC ALOX15 ZNFX1 ACOD1 RELT GFI1B GDAP1L1 FOXA1 NKX2-4 IL1R1 MECOM VAV1 CD96 GABARAPL2 SHFL PXN RGS14 MUSTN1 TNXB IFIH1 USP17L5 DUSP4
TRMT9B PPP1R14D PTPN12 SLC13A4 SOX13 GSX1 RNF149 FBXO24 AMIGO2 BTNL9 CD52 AP1S3 SLC25A20 POU6F1 SCUBE1 UBTD1 LY6H PRG4 EIF1AX TM6SF1 GRK3 EHMT2 DOCK5 SLC4A8 NCKAP5
SPINT1 TOR3A CRIP2 TPH1 PLA2G12B HLA-A NIM1K CD1D CAND1 GPR142 PON3 TMEM106A TXNDC2 RNPEP RHOQ EXOC3L4 INKA1 IL6R MBNL3 TBC1D8 ARHGEF5 SLC19A3 ENTREP2 FYN RNF19B
GBP1 STAT5B GPR146 JAZF1 LIX1 ZNHIT6 TAPBP OSBPL3 PIK3CD NRIP1 SLC7A9 ARPC1B CORO1A KHNYN CASP6 PLEKHG5 CHRM3 ADCY4 ACOXL NCCRP1 PSMB9 NRG1 KCNH3 ZFPM2 ITPRIPL2
RAB39A PHETA1 KTN1 OR10A5 TAP1 ADM ANKK1 WNT6 CALN1 INTS15 B4GALT1 DOCK8 CFAP251 NAPEPLD INSL3 PLAAT3 EHBP1L1 IGF2BP1 SLC30A2 CD276 PPP1R18 ROBO4 HSDL1 ESR1 S100A6
STK24 ATP6AP1 ADAMTS5 MSX1 PGBD5 ATOH8 HNF1A PTPN7 AKAP3 BHMT2 SLC37A2 VAV3 PPP1R2 KIAA0408 CAPG CASS4 THBD HOXB4 NRP2 SLC6A14 RANBP3L L3HYPDH CDKN2B MSRB3 AGO4
CCDC190 MBNL2 TEAD1 MPZ GRIFIN MGAT4B MYD88 PPP1R3D SLC6A13 TBX15 ARL6IP5 NFKBIE CSTA ZDHHC9 S1PR2 FXYD1 COL4A6 MYO1C BCL2L11 ANKRD33B ST8SIA1 RUNDC3A IFNK IFI35 ZNF705A
TAP2 FGFR4 CFAP206 LYN MAP3K8 FCGR2B RNASEL IRAG2 C1R EPHA4 CPLX3 INSYN1 H6PD KHDC1L RHOF SLC66A2 SIX2 SEZ6 AK3 JDP2 PYGO1 FREM2 FOXR1 SOX21 MSN
KLHL30 SLFN13 ACY1 RNF130 RNF112 SRGAP3 SLC25A45 GNG2 PCDHAC2 HPGD OGFR LAMA4 MYL10 SYTL3 IGFBP4 PSME1 ENTPD2 PTGS1 FMN2 CCDC172 UNC93B1 MCM10 IRF2 NAAA TRPC6
ESAM ARRDC5 SSTR2 CABLES1 CCDC160 ETNK1 UBA7 FUT4 PRICKLE3 CPVL VSIR IFI27L1 TNFRSF1A PFKFB2 SKOR1 ARHGEF2 ARHGEF40 PNPLA7 LMTK2 CEBPE STARD8 RLIM SLC16A4 IL15RA TMEM51
ENDOU TF KL MAN1B1 WNT8A SAA2 CPM SH3KBP1 TDRD7 ABLIM3 PPM1L LONRF1 BCL6 PVALB MAPK3 RHOBTB1 USP33 DNM2 KCTD1 CD300C CD68 SCN4B ALOXE3 OR13G1 OC90
KHDC3L RAC3 LST1 GALNS ITPK1 TDRP STAMBPL1 RBM47 CRIP1 C3orf70 CREG2 MOV10 HPS5 RAP1GAP CD302 TEX12 CD2 PTAFR FOXD4 KANK1 THSD1 CASP1 RFX8 C8orf33 PNPLA3
MACROH2A1 RIPOR1 FAM111A LGR5 ACAD11 CST7 TFAP2C LTBR TGFBI ADI1 IDH1 MFSD6 RFLNA AKT1 RAP1A CCDC134 WAS RTKN TIMM10B CEACAM1 PPP1R42 LOC101928991 CMTM7 MNDA MPC2
URGCP EHD4 PROS1 PCDHA8 HOXB6 REN PLD2 SLC28A3 EGFL8 SNX24 COMP TMEM37 ACAA2 GCGR LYPD3 CEACAM19 NR2F1 CYLD XAF1 RIN2 SULT1C2 TBC1D14 HS6ST3 TTN NEK5
GBP2 CNGA3 NT5E PHF13 ATP1B3 RCAN2 CD274 LRRC31 CLEC10A QKI ISLR2 CDKN1B CBLN2 TRAPPC12 CD109 WSB2 TFAP2B HOXB13 KIAA0930 LRP5 TINAGL1 HAND2 NAT8B RGS3 NMI
AXIN2 CAMK2A LIPE PXDC1 CPB2 GAS7 STXBP1 FIBIN GLUD1 HPX CLDN5 SORL1 BMP8A PTK2B VWA1 DNMT3B TMEM247 ADORA2A SPATA6 CYP2S1 FGR NFAM1 H2BW2 TMEM273 PARM1
CDKN2A GMFG ARHGAP9 GCNT1 PLB1 PARP4 PTPRM VWA3B ARMC7 BAIAP2L2 DOK4 TMEM119 EPB41L2 PRR13 NIBAN1 MROH8 AFP ZBTB7B GYS2 SNAI2 EID3 MYO6 RHOBTB2 C11orf87 RGS11
RNF180 PTPRT CTSE TSPAN1 SYNC CD300E RAB6B KHSRP REL KDR PROM1 VAMP1 PATJ MSC GATA1 N4BP2L1 GABRP SELENOP PRKCH SEC16B SLC9A7 SMYD1 PKIB CLIC1 TNFSF18
LCLAT1 NEAT1 TSC22D3 PPP1R36 MPPE1 SHC1 HTR5BP SPACA7 RAC2 NUTF2 MX2 CMTM3 NFATC2IP ARHGEF3 PLXNB2 ERG PPP1R26 TMEM178A DLX3 NKAIN3 LOC100505767 SH3BP1 KIF16B CDH20 ARHGEF1
AP3B2 KCNG3 C16orf46 PMP22 ULBP1 TRPM1 RIIAD1 SPI1 HOXD11 ANPEP VAV2 RIN3 TRIM34 FXYD3 WFDC12 STEAP3 ZEB1 NLRP10 PTPN3 MAMDC2 PITPNA MYO18B LY6E TRIM14 NIPAL1
FARP1 UNC79 SLC4A2 PSMA1 CPB1 TPRN WBP2NL GRN GATA6 GCH1 GCOM1 COTL1 KLHL24 SPZ1 SLC25A12 FES CFAP161 PLTP STRIP2 FLT3LG CCDC88B NRXN2 DMRT3 TEAD2 TMEM64
SATB1 GRIN3A PDP2 ZMYM3 FGF1 MEX3B ISG15 CHST1 HMGXB4 STK38 MELTF SLC30A9 MEIOC BRIP1 TRABD SLC35F3 TM4SF5 ATG2A RAP2C GGA2 GABRQ CLIC5 COL11A1 DLL4 OR1E2
APOE SLC22A15 PARP14 CDX2 GABRA1 AFF3 LIMD2 PIK3R1 DYSF BRINP1 GPR85 NID1 NDRG1 ID3 COL27A1 HOXB8 ENTREP1 HOXB7 TSPYL5 TRIM5 KLRG2 ALOX5 PELI1 CDH11 SERINC3
TBX20 ZNRF1 UBTFL1 PARVB NEURL3 ASCL2 TRIM43B CGNL1 CAVIN4 PPM1E CERS6 SLC5A5 PRTG TAX1BP3 LIPH LYL1 LPAR4 MEIS1 PBXIP1 BBX KIFC3 CCDC3 TNFSF9 ARMCX3 DSC1
TBX18 OAS1 NNMT GBP3 G0S2 KYAT3 ITM2A NMRK2 DENND1B SASH3 SCN2B SEC11C ITPKB KLF7 MESD HMX2 SLC44A1 PLCG2 TDRD5 GSDMD SMYD2 CAMKK1 ADH7 FBRS MAP4K2
NAALADL1 HYDIN UST HNMT CASR MUC13 SNAI1 ZP3 CCDC28B CCND3 MFSD12 SHOX2 FAP CD86 TPD52 SIK1 IRX3 VWA5A LRFN2 SOCS1 MS4A10 TRIM21 IGFBP5 NR5A2 GRAMD2B
CST3 ADD3 PREX1 TXNRD1 SLAMF9 PLEKHN1 CFH PRR15 PLIN2 RAB19 KDM3B SLC7A8 HRCT1 PARP9 ATP2B2 ENTPD3 DAAM1 SFT2D2 AMPD3 EFNB1 KIRREL1 CLEC12A PDK1 INO80D CBL
MTARC1 BEND5 KIDINS220 PREP TTC7A IFNA1 FLVCR2 TMSB4X MUC1 SAA3P IRGM IQGAP1 HSD17B2

Negative association (890):
A2M, AADAC, AADAT, AARD, ABCA4, ABCC12, ABCC4, ABLIM1, ABTB3, ACOX2, ACSBG1, ACSBG2, ACSL3, ACSL6, ACTA1, ACTG2, ACTN3, ADAMTS10, ADAMTS15, ADAMTS17, ADAMTS19, ADAMTS8, ADCYAP1R1, ADGRB1, ADGRB3,
ADGRD1, ADGRL1, ADGRV1, ADH4, ADIPOQ, ADM2, AFF2, AFG1L, AFMID, AGA, AGGF1, AGPAT4, AGTPBP1, AGXT, AHSG, AIG1, AK7, AKAP11, AKAP14, AKR1E2, AKT3, ALAS2, ALDH1B1, ALK, ALKAL1,
ALOX12, ALOX12P2, ALPK3, ALX1, AMPH, ANK2, ANKRD2, ANKRD35, ANXA10, AOAH, AOX1, AP1M2, AP3M2, APBA2, APLN, APOB, APOD, APOF, APOM, AQP11, ARFGEF3, ARHGAP20, ARHGAP24, ARHGEF10, ARHGEF28,
ARK2C, ARL10, ARL4A, ARMC2, ART5, ASIC3, ASTN1, ASZ1, ATP13A4, ATP4A, ATP6V0A4, ATP8A2, AURKC, B3GALT1, B3GAT2, B3GNT4, B4GALNT4, BAALC, BAG2, BAMBI, BATF, BBOF1, BCAP29, BCHE, BCL11A,
BCL6B, BCLAF3, BDH2, BDKRB2, BEX1, BICD1, BICDL2, BMP7, BMPR1B, BNIP5, BOK, BOLL, BPHL, BPIFB4, BRCA2, BRME1, BSCL2, BTG3, BTLA, BUD13, C10orf53, C11orf52, C11orf65, C11orf71, C12orf57,
C12orf60, C16orf95, C17orf67, C1orf146, C1QL3, C1QTNF4, C1QTNF9, C21orf91, C22orf15, C3orf62, C7orf25, C8orf34, C9orf152, CA11, CA12, CA13, CA3, CA8, CABP1, CABP2, CABP4, CABS1, CACNA2D1, CALCB, CALCRL,
CALML4, CAP2, CAPN3, CAPN5, CARD10, CASP14, CASTOR2, CATSPER2, CAV1, CBLN1, CC2D2A, CCDC112, CCDC126, CCDC15, CCDC171, CCDC24, CCDC40, CCDC62, CCDC68, CCKBR, CCL20, CCNA1, CCND1, CCNE2, CCR6,
CCR7, CD38, CD59, CD6, CDC14A, CDC42EP1, CDC42EP5, CDCA7L, CDH15, CDH3, CDKL3, CDO1, CDS1, CDYL2, CEACAM20, CEBPA, CELSR1, CEND1, CEP15, CEP55, CFAP100, CFAP144P1, CFAP263, CFAP299, CFAP43,
CFAP91, CFAP96, CFC1, CFTR, CHAC2, CHDH, CHGB, CHL1, CHN2, CHRD, CHRM1, CHST10, CHST5, CHST8, CIMAP3, CISH, CITED1, CITED4, CLCA3P, CLCNKB, CLDN1, CLDN15, CLDN6, CLDN9, CLGN,
CLPS, CMKLR1, CMKLR2, CNN1, CNTFR, CNTNAP2, COBL, COL18A1, COL9A2, COLEC12, CORO2B, CPA2, CPLX4, CPN1, CPNE5, CPNE7, CPNE9, CRB2, CREB3L3, CRHBP, CRHR2, CRISPLD1, CRISPLD2, CRLF1, CRMP1,
CRTAC1, CRYGC, CSPG5, CTDSPL2, CTH, CTHRC1, CTNND2, CTSW, CTXN3, CXCL10, CXCL5, CYB5R2, CYLC2, CYP3A7, CYSRT1, DAZL, DDC, DDR1, DENND3, DENND6A, DHH, DHRS3, DIP2C, DISC1, DIXDC1,
DKK1, DKK3, DLGAP1, DLK1, DMTN, DNAH10, DNAH2, DNAJB13, DNAJC3, DNMT3A, DPPA3, DPYS, DPYSL3, DPYSL4, DRC3, DRD1, DRD3, DRD4, DSC2, DSPP, DTD1, DTD2, DUOX2, DUSP14, DYNLT3,
DZIP1, EBF1, EEF1A2, EFCAB9, EFHD1, EFNB2, EGFL6, EGR1, EGR2, EGR4, ELAPOR2, ELAVL2, ELAVL3, ELAVL4, ELF1, ELL2, ELOVL2, ELOVL4, EMILIN3, EMX1, EN1, ENC1, ENDOD1, ENPP3, EPHA7,
EPHB4, EPOP, EPOR, EPX, ETAA1, EVC, EVX1, EXD2, EYA1, F8, FAHD1, FAM184B, FAM228B, FAM241A, FAM3D, FANCD2OS, FAXC, FBN2, FBXO16, FBXO2, FBXO44, FETUB, FGD4, FGF10, FGF13,
FGF17, FGF18, FGF5, FGF8, FGG, FGL2, FHIT, FHL1, FJX1, FKBP10, FLRT1, FNDC1, FOLR1, FOLR2, FOXC1, FOXD1, FOXJ1, FOXL2, FOXN4, FRAS1, FREM3, FRMD3, FRMD4A, FST, FSTL5,
FUT2, FUT9, FXYD6, FZD3, FZD9, GABRA3, GABRA5, GABRR3, GAD1, GADD45G, GALNT14, GALNT16, GALNT3, GALNT6, GAREM2, GAS2, GATA2, GFPT2, GFRA3, GGH, GGNBP1, GIP, GJA3, GJB1, GJB4,
GLDC, GLI1, GLI2, GLI3, GLRA2, GLRB, GLS2, GLT1D1, GMNN, GNA14, GNAT2, GNB5, GNG13, GNG3, GNG7, GNPDA2, GPM6B, GPR135, GPR17, GPR173, GPR6, GPR83, GPRASP2, GPRC5B, GPX2,
GPX6, GRB10, GRB14, GRIK3, GRIP2, GRP, GSC, GSTA4, GSTM1, GSTP1, GSTT4, GUCY1A1, GUCY2D, H1-3, H2BC17, H2BC27P, HAL, HAS1, HAS3, HCK, HDGFL3, HDX, HECW1, HERC5, HES1,
HES5, HESX1, HHIP, HIPK2, HJV, HLF, HMGCLL1, HMX1, HOOK1, HORMAD2, HOXA11-AS, HRC, HRH3, HRK, HRNR, HS3ST4, HSBP1L1, HTR1B, HTR1F, HUS1B, HUWE1, ICA1, ICA1L, ICE2, IFIT2,
IFITM5, IGF1, IGFBP3, IGFBPL1, IKZF2, IL13RA1, IL24, IL27RA, IL31, IL7R, ILDR2, INAVA, INHA, INHBB, INKA2, INS, INSL6, IRX5, ITGA9, ITIH5, ITPKA, JADE2, JAG1, JAKMIP2, JPH1,
JPH2, JPH4, JSRP1, KCNA1, KCNB1, KCNH8, KCNJ12, KCNJ9, KCNK1, KCNMB2, KCNQ2, KCNT1, KCNT2, KCNU1, KCTD3, KCTD8, KIF5A, KIF5C, KIF9, KIT, KLF15, KLHL13, KLHL23, KLHL35, KNG1,
KREMEN2, KRT16, KRT17, KRT73, KRTDAP, LACC1, LACTB2, LAMA1, LANCL2, LAX1, LAYN, LCAT, LDB2, LDB3, LDLRAD3, LEF1, LEFTY2, LGALS3, LGI2, LGR6, LIF, LIM2, LIMS2, LMCD1, LMTK1,
LNX1, LOC728763, LONRF2, LONRF3, LORICRIN, LOXHD1, LPAR2, LPIN3, LRCH2, LRIG3, LRP12, LRP2, LRRC10, LRRC15, LRRC27, LRRK2, LRRN2, LTB4R, LTBP1, LTK, LYPLAL1, LYRM2, LYZL4, MAB21L4, MAGEH1,
MAL2, MANBA, MANSC1, MANSC4, MAP7D2, MAPK6, MARK1, MARVELD3, MATN3, MBL2, MBOAT2, MDFIC, MEIOB, MEOX1, MEOX2, MEST, METTL15, MFAP5, MFNG, MIAT, MICAL1, MID1IP1, MIPOL1, MLANA, MLH3,
MLLT11, MME, MMRN2, MOBP, MOCS2, MOGAT1, MORN3, MOXD1, MOXD2P, MPDZ, MPLKIP, MPP3, MPPED1, MRC1, MS4A14, MS4A7, MSRB2, MT-ATP6, MT-ND5, MT-ND6, MT4, MTERF1, MTNR1B, MTRF1, MTTP,
MUCL3, MUSK, MYBPC2, MYBPC3, MYL3, MYL7, MYL9, MYO15A, MYO1F, MYO5A, MYO5C, MYOCD, MYOM1, MYOM2, MYOT, MYOZ3, MYPN, MYRFL, NAB2, NAP1L2, NBEAL1, NCAM1, NCKAP1, NCOA7, NDRG2,
NDUFB4, NEB, NEBL, NECTIN4, NEFL, NEIL2, NES, NF2, NFAT5, NFATC4, NFE2L3, NGFR, NHS, NHSL1, NKPD1, NKX2-8, NLRC4, NMU, NOTCH4, NOVA2, NOX4, NPAS1, NPM2, NPPB, NPR1,
NPW, NQO1, NR0B1, NR1I3, NR2E3, NR4A2, NREP, NRXN1, NT5C, NTN1, NUDT17, NUP42, NXPH1, NXPH3, NYX, OBSL1, ONECUT1, OPRK1, OR13D1, OR1N1, OR4D6, OR52N4, OSM, OXLD1, OXR1,
P2RY1, P2RY12, P2RY2, P3H2, PADI4, PALLD, PARD3, PARP3, PARPBP, PAX8, PCDH17, PCDH18, PCDHGA12, PCDHGB4, PCOLCE2, PCSK9, PDCL2, PDE1A, PDE1B, PDE5A, PDE7B, PDGFB, PDGFC, PDHA2, PDILT,
PDK3, PDK4, PDPN, PDZRN3, PERP, PFKM, PFN4, PGA5, PHKG1, PHLDA2, PHLDB2, PIP5K1A, PITPNC1, PITX2, PIWIL1, PIWIL4, PKD2, PKIA, PKNOX2, PKP3, PLA2G2C, PLA2G2E, PLA2G4E, PLA2G7, PLAC9,
PLCD4, PLCE1, PLCXD1, PLEKHG6, PLEKHH1, PLXDC1, PLXDC2, PNCK, PNOC, POF1B, POLR3GL, POM121L2, POU3F3, PPFIA4, PPP1R14A, PPP1R16B, PPP1R1A, PPP2R2B, PPP3CC, PRDM13, PRDM14, PRDM8, PRICKLE2, PRIMA1, PRKCA,
PRLR, PROC, PRODH, PROK2, PROM2, PRRG1, PRSS22, PRSS23, PRSS35, PRSS36, PRSS47P, PSAT1, PSD4, PSMA8, PSPH, PSTK, PTCH1, PTCH2, PTCHD4, PTCRA, PTGDS, PTGFRN, PTN, PTPRK, PTPRU,
PYCARD, PZP, QTMAN, RAB17, RAB33A, RAB39B, RAB4A, RABIF, RAPGEF4, RAPSN, RARRES1, RASGRP1, RASSF8, RBP4, RCBTB1, RCCD1, RCOR2, REEP2, RERG, RESP18, RGS16, RGS17, RGS9BP, RHBDL2, RHBG,
RHOB, RHOBTB3, RIBC1, RIC8B, RIMS1, RIMS4, RIPPLY1, RLBP1, RLN1, RLN3, RNF125, RNF128, RNF217, RNF32, ROR1, RPGR, RPL10L, RPL3, RPL36AL, RPRM, RPS6KL1, RPSA, RRAGB, RSPH14, RTF1,
RYR1, RYR3, SACK1B, SALL1, SALL2, SALL3, SAMD12, SAMD9L, SANBR, SAYSD1, SCD, SCG3, SCGB1C1, SCHIP1, SCIN, SCN2A, SCN3A, SCP2D1, SDK1, SEC14L2, SEC14L4, SEMA3C, SEMA4A, SEMA5B, SEMA6A,
SEMA7A, SENP8, SERPINE2, SERPINE3, SERTAD4, SETD7, SFRP4, SFRP5, SHLD1, SLC60A2, SPMAP1, SPMIP5, STPG3, TCIM, TEX55

Study: PMID:19796622
